Organism: Homo sapiens
Source: ChEA3 tissue library, other lower GI
Content: genes co-expressed with the factor in samples of this tissue

Co-expressed genes (300):
FBXL18, EMC3-AS1, ZNF273, C12orf43, GNB5, WRAP53, DISP2, MAPK9, CSF2RA, NRDE2, VPS35L, RASGRP3, KIF6, COX19, COPS7B, THOC5, SFI1, SFSWAP, SPATA33, XRRA1, SPACA9, TIMM50, CDT1, EMX2, SYNPO2L,
HMGB1P39, CARS2, RP5-994D16.11, H2AC19, AIRIM, DYNC2I1, SNX22, BRD3, TMEM145, ZDHHC24, CABYR, NEK8, LARP1B, MORN3, CWC25, PI4KB, CYP20A1, C1orf35, FBXL8, RP11-347C12.3, MTCO2P22, P2RY11, CHLSN, TRAPPC5, B3GALT1,
MIS18A, CDKAL1, TRUB2, RAD51C, SEMA4F, SLC27A5, MPLKIP, DDX51, RPL32P3, CLPTM1L, C21orf58, PRR19, ZNF556, RRP12, AHI1, WDR70, SEMA6B, PAAF1, POLD1, HMGXB4, RP11-286N22.8, MRPL41, ID3, ZRSR2, TCF25,
PIDD1, NARF, PMS2P1, SEZ6L2, CHAF1B, TPPP3, COQ4, MTCO2P12, AC073551.1, SEC14L4, YJU2B, FTLP6, PRKN, ZNF500, NUGGC, CEP104, POLR2J3, GAPDHP72, QPCTL, RRP1, GATD1, DRG2, MTDH, ABCF1, ANKS3,
ATP5F1D, DNMT1, TMEM217, FAAP20, SOX4, PPP5D1P, AC012454.4, CFAP96, NDUFV3, RAB36, AKIP1, INO80B, SMARCA4, GDPGP1, VPS53, GADD45GIP1, ICAM2, AP1M1, TRIM16L, CCL22, MESD, MIF, NDUFS8, CDH7, SWSAP1,
BRICD5, METAP2, CIRSR, RRP7A, C2orf81, PSENEN, PDAP1, ID1, DNAAF8, HSPBP1, NDUFA3, SPOUT1, OTUB1, CHEK2, NSRP1, CFAP97D1, DDX41, LRG1, HNRNPM, CIMAP1B, IFT38, YIF1B, SYF2, DENND6B, COX5B,
B3GNT6, CA5A, UPF2, PSMD14, PLCXD1, AFMID, ERICH1, CTXN1, POLR1C, TMA16, PHACTR4, TTYH1, CFAP276, TBCA, TUBGCP2, ANGPT4, SLC75A1, CCDC74A, KCNE1, ING1, KIF22, RSBN1L, FAM110D, HMGN1P38, VENTX,
FUT8, MMACHC, RPUSD1, POLR2I, TRNAU1AP, SPRYD4, AAK1, KCNJ5, ARHGAP8, B9D2, IQCN, U2AF1L4, MROH8, DRAXIN, CACNA1A, OST4, IZUMO1, CETN2, MEFV, IGDCC3, ZNF835, WDR54, MTCO3P12, ORAI2, TMA7,
EFNA4, RALY, UBL5, ISYNA1, H4C3, CCDC174, LINC03042, DRC10, CCDC78, MTCO3P13, PLK3, NELFE, TMEM192, GTF2F1, ADAMTS6, NDUFA2, NMT2, YWHAQP5, TMEM134, IFT43, SPRY1, RSRC1, TJAP1, PDCD11, LRRC46,
ATXN2, EIF5B, ARFIP2, EIF2S2, GARRE1, ARIH2OS, SLC19A4P, C8orf44, DNALI1, IHO1, ATP5ME, ECD, TRIM72, XXBAC-BPG111L9.8, MRPL52, MRNIP, CMTM7, EIF4E2, MTFP1, HYAL2, PIERCE1, FKBP2, H2BC15, ZNHIT1, DDX25,
LRRC37A7P, CDK11B, ARFGAP2, IFI27, STAG3L2, ROMO1, RBM8A, SSR4, NOA1, STMND1, HINFP, CFAP68, DALRD3, BUD23, LIN52, KNOP1, PLA2G4C, DNAJC7, LRRIQ1, POLB, NUDT17, DKC1, P2RX5-TAX1BP3, LRTOMT, ZNF716,
CAPS, ZYG11A, RPS28, GIGYF2, STRA13, RUVBL2, MED19, MOK, TSLIG3C, TMEM258, PLIN5, ZSWIM7, CENPBD2P, SMPD2, ZNF576, CLBA1, SDCCAG8, ATP5IF1, SLIRP, DDX27, BCDIN3D, ZNF821, CDHR4, H4C15, BEX3

Transcription factor: ZNF584 (zinc finger protein 584)
